Structure: medial-nasal process ectoderm
Species: Mus musculus
Database: Alliance of Genome Resources curated wild-type expression
Identifier: EMAPA:16809
Parent terms: part of medial-nasal process; part of nasal process ectoderm
Aspect: anatomical structure

Genes expressed here (25):
- Axin2 (axin 2): (TS17, knock-in reporter) PMID:32253237
- Bmp4 (bone morphogenetic protein 4): (TS17, RNA in situ) PMID:12694205; (TS18, RNA in situ) PMID:12694205
- Cyp26a1 (cytochrome P450, family 26, subfamily a, polypeptide 1): (TS17, RNA in situ) PMID:10354487
- Erbb4 (erb-b2 receptor tyrosine kinase 4): (TS19, immunohistochemistry) PMID:9563567
- Esrp1 (epithelial splicing regulatory protein 1): (TS19, RNA in situ) PMID:33234718
- Esrp2 (epithelial splicing regulatory protein 2): (TS19, RNA in situ) PMID:33234718
- Fgf10 (fibroblast growth factor 10): (TS19, RNA in situ) PMID:11165488
- Fgf17 (fibroblast growth factor 17): (TS17, RNA in situ) PMID:11165488; (TS19, RNA in situ) PMID:11165488
- Fgf18 (fibroblast growth factor 18): (TS17, RNA in situ) PMID:11165488
- Fgf3 (fibroblast growth factor 3): (TS17, RNA in situ) PMID:11165488
- Fgf8 (fibroblast growth factor 8): (TS19, RNA in situ) PMID:11641221; (TS19, RNA in situ) PMID:11165488; 6 more
- Fgf9 (fibroblast growth factor 9): (TS17, RNA in situ) PMID:11165488; (TS19, RNA in situ) PMID:11165488
- Flrt3 (fibronectin leucine rich transmembrane protein 3): (TS19, RNA in situ) PMID:19635589
- Foxe1 (forkhead box E1): (TS17, RNA in situ) PMID:19779022; (TS19, RNA in situ) PMID:19779022
- Fras1 (Fraser extracellular matrix complex subunit 1): (TS19, RT-PCR) PMID:36495293
- Frem1 (Fras1 related extracellular matrix protein 1): (TS19, RT-PCR) PMID:36495293
- Frem2 (Fras1 related extracellular matrix protein 2): (TS19, RT-PCR) PMID:36495293
- Gata3 (GATA binding protein 3): (TS18, RNA in situ) PMID:34272563
- Irf6 (interferon regulatory factor 6): (TS19, RNA in situ) PMID:33234718; (TS19, RNA in situ) PMID:16245336; 2 more
- Jag2 (jagged 2): (TS18, RNA in situ) PMID:9486542
- Mid1 (midline 1): (TS17, RNA in situ) PMID:26788540
- Mid2 (midline 2): (TS17, RNA in situ) PMID:26788540
- Mki67 (antigen identified by monoclonal antibody Ki 67): (TS17, immunohistochemistry) PMID:32253237
- Scube3 (signal peptide, CUB domain, EGF-like 3): (TS19, RNA in situ) PMID:17258941
- Shh (sonic hedgehog signaling molecule): (TS17, RNA in situ) PMID:11641221
